CSK (Homo sapiens): relations recorded in MSigDB transcription factor motif sets

CSK has its expression controlled by ARNT; CEBPA; MAX; MYC; PAX4.